neutrophil activation
Macaca mulatta, Gene Ontology annotations

The change in morphology and behavior of a neutrophil resulting from exposure to a cytokine, chemokine, cellular ligand, or soluble factor.

Identifier: GO:0042119
Parent terms: is a granulocyte activation
Child terms with annotated genes: neutrophil activation involved in immune response (10)
Aspect: biological process
Evidence codes: IBA biological aspect of ancestor; IEA electronic annotation; ISS sequence or structural similarity

Genes annotated directly (2):
- CAMP (cathelicidin antimicrobial peptide): involved in, IEA; ISS
- IL15 (interleukin 15): involved in, IEA; IBA; ISS

Genes annotated directly: involved in, IEA (12):
ANXA1, CCL5, CTSG, CXCL6, CXCL8, CXCR2, F2RL1, FCGR3, KMT2E, PRG3, PRKCD, TRAF3IP2

Further genes annotated to more specific terms (10):
FCER1G, DNASE1, TYROBP, DNASE1L3, STXBP2, VAMP7, SYK, STXBP3, PDGFRA, ANXA3
